# Roberts syndrome

Organism: Homo sapiens
Source: Rat Genome Database disease ontology annotations
Evidence codes: EXP inferred from experiment; IAGP association of genotype and phenotype

A syndrome characterized by tetraphocomelia, craniofacial anomalies, growth retardation, intellectual disability, and cardiac and renal abnormalities that has material basis in homozygous or compound heterozygous mutation in the ESCO2 gene on chromosome 8p21.1.

Genes annotated directly (1):
- ESCO2 (establishment of sister chromatid cohesion N-acetyltransferase 2): EXP from CTD PMID:16380922; IAGP from ClinVar; IAGP from OMIM; 6 more

Identifier: DOID:5325
Synonyms: Appelt-Gerken-Lenz syndrome; hypomelia hypotrichosis facial hemangioma syndrome; long bone deficiencies associated with cleft lip-palate; pseudothalidomide syndrome; RBS; Roberts-SC phocomelia syndrome
Parent terms: is a autosomal recessive disease; is a syndrome; is a Ectromelia; is a Hypertelorism; is a Craniofacial Abnormalities
